Organism: Homo sapiens
Source: Harmonizome dataset Pathway Commons Protein-Protein Interactions
Set type: interacting protein
Association: protein-protein associations from low-throughput or high-throughput protein-protein interaction data
Measurement: association by data aggregation

Genes (9):
CUL5, DDX4, ELOB, ELOC, MET, NOS2, PAWR, RNF7, UBC

Gene list: SPSB4
splA/ryanodine receptor domain and SOCS box containing 4.  (NCBI Entrez Gene Database, 92369)
Link: http://www.ncbi.nlm.nih.gov/gene/92369
